microRNA set: cellular response to purine-containing compound (GO:0071415)
Species: Homo sapiens
Database: miEAA, GO Annotations indirect mature

microRNAs (37):
hsa-miR-1269a, hsa-miR-1269b, hsa-miR-1288-3p, hsa-miR-1290, hsa-miR-153-3p, hsa-miR-19a-5p, hsa-miR-19b-1-5p, hsa-miR-19b-2-5p, hsa-miR-26b-5p, hsa-miR-3120-5p, hsa-miR-3167, hsa-miR-329-5p, hsa-miR-3617-5p, hsa-miR-3680-3p, hsa-miR-423-3p, hsa-miR-4457, hsa-miR-448, hsa-miR-4484, hsa-miR-450b-5p, hsa-miR-4515, hsa-miR-4666a-5p, hsa-miR-4731-3p, hsa-miR-4740-5p, hsa-miR-4801, hsa-miR-507,
hsa-miR-548an, hsa-miR-557, hsa-miR-5689, hsa-miR-600, hsa-miR-603, hsa-miR-624-3p, hsa-miR-641, hsa-miR-6760-3p, hsa-miR-6768-3p, hsa-miR-8485, hsa-miR-876-5p, hsa-miR-95-5p
